Organism: Homo sapiens
Source: CellMarker 2.0
Tissue: Undefined
Condition: Lymphoma

Marker genes (1):
- NCAM1 (neural cell adhesion molecule 1): reported as CD56; experiment (PMID 34376672)

Cell type: Natural killer cell, Undefined, Lymphoma
Cell Ontology: CL:0000623
Papers: Chronological genome and single-cell transcriptome integration characterizes the evolutionary process of adult T cell leukemia-lymphoma. Nature communications 2021 (PMID 34376672)
